Organism: Caenorhabditis elegans
Source: WormEnrichr library GO Molecular Function GeneRIF Predicted zscore
Set type: genes predicted for the term from their co-expression with genes already linked to it

Genes (200):
ddr-1, src-1, lin-36, rbc-1, ebax-1, efn-4, mrck-1, hrpr-1, pqn-87, pqn-80, set-26, F25G6.1, lin-38, syg-1, mig-38, cdh-3, smc-4, lrk-1, dpy-27, tam-1, vab-10, din-1, apc-17, fmi-1, wdfy-3,
syd-2, sax-7, let-711, B0511.12, cdh-1, prp-8, spt-5, sfa-1, F14B4.1, W03G11.4, hmp-1, epi-1, magu-1, him-1, attf-3, unc-33, pqn-41, F39C12.1, Y75B8A.13, lin-13, mtm-5, cnt-2, lgl-1, chd-3, ncam-1,
trr-1, ain-2, ajm-1, lin-17, mab-20, zfp-1, zoo-1, Y64G10A.7, gck-4, wnk-1, F54B3.1, rga-4, rin-1, cdh-4, emb-5, gei-8, let-418, toe-1, hmr-1, zyg-9, sma-9, rpi-2, C52B9.8, coh-1, rig-4,
cam-1, sma-1, sax-3, ssl-1, Y50D7A.8, lst-6, unc-73, unc-34, daf-2, ldb-1, ddr-2, unc-70, rpm-1, sup-37, tln-1, Y32H12A.8, tftc-1, atm-1, cdc-25.2, pezo-1, smc-3, lam-3, adr-1, ten-1, mel-11,
sdc-3, nlr-1, unc-5, ppm-1.D, jmjd-3.1, F53B3.5, lpd-3, hpo-11, madd-2, magi-1, hecd-1, dlg-1, jac-1, baz-2, cbp-1, gcn-2, igcm-3, clec-78, gei-4, gogo-1, T24B8.7, eel-1, K09F5.6, bmk-1, let-765,
dys-1, ceh-44, bltp-2, unc-71, H05C05.1, pole-1, dpy-22, dpy-21, ced-11, osg-1, lin-59, cpsf-1, lrp-2, sam-10, tol-1, sup-26, Y75B8A.6, phkb-1, npp-3, egl-27, pkn-1, dip-2, unc-40, sftb-1, ama-1,
afd-1, syg-2, pop-1, hbl-1, set-16, citk-1, grdn-1, let-363, ubr-4, snrp-200, Y71G12B.13, fln-2, soap-1, plx-1, phka-1, sel-2, chd-7, tbc-11, crb-1, vab-1, scc-2, csk-1, snf-6, ubr-5, plx-2,
mel-28, set-19, gex-2, nurf-1, mep-1, rbc-2, Y39G10AR.11, top-2, spc-1, rga-9, F07C6.4, R09E10.5, pis-1, tcer-1, lam-1, F46H5.4, unc-44, ptp-3, vps-50, C06B8.7, lam-2, let-526, cip-2A, scc-3, cmtr-1

Gene set: microtubule motor activity (GO:0003777)
